PMC4219743-pone.0111637.s001.xlsx-D DiffQ0 05common-Common Elements In miR-27 Down And Let-7 Down
Homo sapiens, Enrichr library Rummagene signatures

Study: PMC4219743
Set type: gene sets mined from supplementary tables of open-access papers
Resource: https://rummagene.com/

Labelled down (380):
A4GALT, ABCB7, ABCG1, ABHD12B, ACHE, ACO2, ACTN3, ADAM19, AGTRAP, AKAP9, AKIRIN1, AMD1, ANAPC11, AP1B1, AP5M1, APTX, ARF3, ARHGAP19, ARHGEF16, ARRB1, ASIC2, ASIC4, ATP5MC1, ATP5MG, ATP5MGL,
ATP6V1H, B4GALT3, BCL7B, BEND3, BNIP3, BPIFB2, BRD9, BUB3, CAMKK2, CAPN5, CASS4, CAV3, CCDC134, CCDC28B, CDC25A, CDC42, CDCA3, CDCP1, CDS1, CHST13, CHST8, CIAO1, CIRSR, CKLF, CKMT1A,
CKMT1B, CLCNKA, CLCNKB, CLDN6, CLPP, CNN2, COA7, COG2, COMMD5, COMMD7, COX14, CPM, CRCP, CTCFL, CTDP1, CYB5R1, CYP26A1, DAPP1, DBNDD1, DCLK1, DCTD, DECR1, DEF8, DENND1A, DERL2,
DHX34, DIDO1, DMKN, DNAI2, DNAJB12, DNAJB6, DNM2, DNMT3B, DPPA3, DPPA4, DSCAM, DTNA, DTX2, DUSP5, EDNRB, ELOA, ELP5, EMC6, ENTREP3, EPHA1, ERBB2, EXOSC3, EXT2, EYA3, EZR,
F11R, FA2H, FADD, FAM124A, FAM217B, FBXW5, FCGBP, FGF19, FLAD1, FLVCR1, FOS, FOXB2, FOXN3, FUCA1, FUT4, GABBR1, GAL, GCA, GCAT, GCHFR, GCNT2, GFUS, GLIPR1L1, GNG4, GPNMB,
GRAMD1A, GRIN1, GRPEL1, GUCY2C, HAS3, HEBP2, HELLS, HESX1, HEXD, HHLA1, HIF3A, HIVEP2, HLA-DMB, HMGN2, HSPE1, ICA1, IFI30, IGDCC3, IKZF2, IL17RE, IMP3, ITGA3, ITGB1, ITPA, JPT1,
KCNN2, KDM2B, KLHDC3, KPNA3, KRT16, L1TD1, LBH, LDLR, LGR6, LPCAT3, LRFN5, LRP8, LRRC41, LRRC8A, LRSAM1, LTK, LUC7L, LYAR, MAD2L1BP, MAL2, MB21D2, MBD2, MCL1, MED22, MFAP3L,
MLLT10, MMP9, MPP2, MRM2, MRPL11, MRPL18, MRPL32, MRPL33, MRPS28, MRPS7, MRS2, MSH5, MSMO1, MT1X, MT2A, MTARC1, MTFP1, MTMR14, MYLIP, MYO1E, NEK3, NELL2, NKX2-8, NLN, NLRP2,
NLRP7, NME1, NMRK2, NOL4L, NOP2, NOP58, NR3C1, NR5A2, NSUN6, NUDT9, OAS1, OBI1, OC90, OR2L2, OR2L3, OR2L5, OR2L8, OTUD5, OVCA2, P4HA1, PCNX2, PDE4B, PDE6D, PDE8A, PDXP,
PDZD4, PER2, PFKFB3, PFKFB4, PFKP, PGAP6, PGK1, PHACTR1, PHB1, PHC1, PHPT1, PIGA, PIGF, PKIG, PLCD1, PLEKHG3, PLEKHJ1, PLK3, PMEPA1, PNO1, POC1B, POLG2, POLR1G, POLR3G, PRICKLE4,
PRKAR1B, PROK2, PRPF38A, PRRG2, PSME3, PSMF1, PTBP2, PTPRF, QSOX1, RAB25, RAB35, RALB, RANBP1, RAP1GAP2, RASL11B, RBM14, RBM14-RBM4, RBPMS2, RCSD1, RESF1, REV1, REXO4, RHEB, RHOC, RIMKLA,
RNPS1, RPIA, RPL13, RPL23, RPL23A, RPL32, RPL36, RPL36A, RPL36AL, RPL8, RPL9, RPLP1, RPN2, RPS24, RTN2, S100A5, SAMHD1, SCAP, SCGB3A2, SDF2L1, SETD3, SFRP2, SHC3, SHMT1, SHPK,
SIGIRR, SLC16A3, SLC1A2, SLC25A19, SLC27A3, SLC30A7, SLC35D2, SLC35F5, SLC6A13, SLC6A6, SLC8A2, SLTM, SMARCA4, SMG5, SMPDL3B, SNCB, SNRPD1, SORBS2, SPRY1, SPRY2, STMN2, STX3, SURF6, SV2A, SYMPK,
TCL1B, TEAD3, TEAD4, TEF, TERF1, TFPI, TGIF2, THBS2, THY1, TIMCC, TLCD3A, TLE6, TMED1, TMEM117, TMEM120A, TMEM266, TMEM44, TMUB1, TOMM40L, TRAPPC10, TRIML2, TRIR, TRPV1, TUBA3C, TUBA3D,
TUBB2A, TXNL1, UBL5, UHRF2, UPP1, URB2, USP44, UTF1, VAMP3, VAMP8, VASP, WDCP, WDR55, WIF1, WSB1, WSB2, XKR6, XRCC5, YBEY, YBX1, ZBP1, ZBTB45, ZDHHC9, ZER1, ZHX3,
ZNF296, ZNF652, ZNF768, ZSCAN10, ZSCAN2
